innervation
Canis lupus familiaris, Gene Ontology annotations

The process in which a nerve invades a tissue and makes functional synaptic connection within the tissue.

Identifier: GO:0060384
Parent terms: is a multicellular organismal process; part of nerve development
Child terms with annotated genes: axonogenesis involved in innervation (5); synapse assembly involved in innervation (1)
Aspect: biological process
Evidence codes: IEA electronic annotation

Genes annotated directly: involved in, IEA (7):
ISL1 PRKCG SULF2 SULF1 GABRB2 GABRB3 GABRA5

Further genes annotated to more specific terms (6):
- EDN1 (endothelin 1)
- NPR2 (natriuretic peptide receptor 2)
- NPTX1 (neuronal pentraxin 1)
- EDNRA (endothelin receptor type A)
- NTRK1 (neurotrophic receptor tyrosine kinase 1)
- FBXO45 (F-box protein 45)
